Organism: Caenorhabditis elegans
Source: WormEnrichr library Coexpression Predicted GO Biological Process 2018
Set type: genes predicted for the term from their co-expression with genes already linked to it

Genes (109):
- act-2 (Actin-2)
- air-1 (Aurora kinase)
- ari-1.4 (Ariadne domain-containing protein;RBR-type E3 ubiquitin transferase)
- asfl-1 (putative histone chaperone asf-1-like protein)
- bath-41 (BTB and MATH domain-containing protein 41)
- bath-42 (BTB and MATH domain-containing protein 42)
- bub-3 (Mitotic checkpoint protein bub-3)
- bud-31 (Protein BUD31 homolog)
- ccnk-1 (Cyclin-like domain-containing protein)
- cdc-25.1 (M-phase inducer phosphatase cdc-25.1)
- cdc-7 (non-specific serine/threonine protein kinase)
- cdk-1 (Cyclin-dependent kinase 1)
- ced-2 (Cell death abnormality protein 2;SH3 domain-containing protein)
- cfp-1 (CXXC-type zinc finger protein 1)
- cpb-3 (Cytoplasmic polyadenylation element-binding protein 3)
- cpna-3 (VWFA domain-containing protein)
- crn-1 (Flap endonuclease 1)
- cyb-1 (G2/mitotic-specific cyclin-B1)
- cyb-2.1 (G2/mitotic-specific cyclin-B)
- cyb-2.2 (Cyclin N-terminal domain-containing protein)
- daf-18 (Phosphatidylinositol 3,4,5-trisphosphate 3-phosphatase and dual-specificity protein phosphatase daf-18)
- dhfr-1 (Putative dihydrofolate reductase)
- dlc-1 (Dynein light chain 1, cytoplasmic)
- dscc-1 (Sister chromatid cohesion protein DCC1)
- dvc-1 (DNA-dependent metalloprotease dvc-1)
- E02H4.6 (non-specific serine/threonine protein kinase)
- efl-1 (E2F/DP family winged-helix DNA-binding domain-containing protein)
- ensa-1 (mRNA stability protein)
- ergo-1 (Piwi domain-containing protein;Piwi-like protein ergo-1)
- evl-18 (Cell division control protein 45 homolog)
- exo-3 (DNA-(apurinic or apyrimidinic site) endonuclease;exodeoxyribonuclease III)
- F52B5.2 (Protein kinase domain-containing protein)
- F56F11.4 (AAA+ ATPase domain-containing protein)
- fem-2 (Protein phosphatase fem-2)
- fem-3 (Sex-determination protein fem-3)
- fsn-1 (F-box/SPRY domain-containing protein 1)
- fzy-1 (WD repeat-containing protein fzy-1)
- gld-3 (Defective in germ line development protein 3)
- gpd-1 (Glyceraldehyde-3-phosphate dehydrogenase 1)
- gtf-2H3 (General transcription factor IIH subunit 3)
- hat-1 (Histone acetyltransferase type B catalytic subunit)
- hop-1 (Presenilin hop-1)
- hsr-9 (Protein hsr-9)
- htp-2 (HORMA domain-containing protein)
- icp-1 (Inner centromere protein ARK-binding domain-containing protein)
- ifet-1 (Translational repressor ifet-1)
- ima-1 (Importin subunit alpha-1)
- imb-2 (Importin N-terminal domain-containing protein)
- isw-1 (Chromatin-remodeling complex ATPase chain isw-1)
- lex-1 (Tat-binding homolog 7)
- lin-54 (CRC domain-containing protein;Protein lin-54)
- mcm-10 (Protein MCM10 homolog)
- mcm-4 (DNA replication licensing factor mcm-4)
- mcm-7 (DNA replication licensing factor MCM7)
- mdt-8 (Mediator of RNA polymerase II transcription subunit 8)
- meg-1 (Protein meg-1)
- meg-2 (Protein meg-2)
- meg-4 (J domain-containing protein)
- mei-1 (Meiotic spindle formation protein mei-1)
- mex-5 (Zinc finger protein mex-5)
- mex-6 (Zinc finger protein mex-6)
- mlh-1 (DNA mismatch repair protein S5 domain-containing protein)
- mre-11 (Double-strand break repair protein mre-11)
- mrg-1 (Mortality factor related protein 1)
- nasp-2 (Tetratricopeptide SHNi-TPR domain-containing protein)
- npp-18 (Nucleoporin SEH1)
- npp-19 (Nucleoporin NUP35)
- pbs-2 (Proteasome subunit beta)
- pbs-7 (Proteasome subunit beta)
- pcn-1 (Proliferating cell nuclear antigen)
- pie-1 (Pharynx and intestine in excess protein 1)
- pig-1 (Maternal embryonic leucine zipper kinase)
- pigv-1 (GPI mannosyltransferase pigv-1)
- plk-1 (Serine/threonine-protein kinase plk-1)
- pmlr-1 (FHA domain-containing protein)
- pos-1 (RNA-binding protein pos-1)
- prp-19 (Pre-mRNA-processing factor 19)
- puf-6 (Pumilio domain-containing protein 6)
- rad-23 (UV excision repair protein RAD23)
- rad-51 (DNA repair protein RAD51 homolog)
- rae-1 (mRNA export factor rae-1)
- ran-1 (GTP-binding nuclear protein ran-1)
- rei-1 (Guanine nucleotide exchange factor rei-1)
- rfc-3 (Replication factor C subunit 3)
- rnh-2 (Ribonuclease H2 subunit A)
- rpa-2 (Replication protein A C-terminal domain-containing protein)
- rpn-7 (26S proteasome non-ATPase regulatory subunit 6)
- rpt-1 (26S proteasome regulatory subunit 7)
- rpt-4 (putative 26S proteasome regulatory subunit 10B)
- rpt-5 (26S protease regulatory subunit 6A)
- smg-4 (UPF3 domain-containing protein)
- snpc-1.2 (SNAPc (Small Nuclear RNA Activating Complex) homolog)
- spn-4 (RRM domain-containing protein)
- ssup-72 (RNA polymerase II subunit A C-terminal domain phosphatase ssup-72)
- sun-1 (Sun domain-containing protein 1)
- sup-17 (Disintegrin and metalloproteinase domain-containing protein 10 homolog)
- sur-6 (Serine/threonine-protein phosphatase 2A regulatory subunit sur-6)
- sut-6 (FHA domain-containing protein)
- T19H12.2 (Acidic leucine-rich nuclear phosphoprotein 32-related protein 2)
- tba-1 (Tubulin alpha chain)
- tbp-1 (TATA-box-binding protein)
- tdpt-1 (5'-tyrosyl-DNA phosphodiesterase)
- tsp-12 (Tetraspanin-12)
- usip-1 (U6 snRNA-specific terminal uridylyltransferase)
- wee-1.3 (Membrane-associated tyrosine- and threonine-specific cdc2-inhibitory kinase wee-1.3)
- xpo-2 (Exportin-2;Exportin-2 C-terminal domain-containing protein)
- zen-4 (Kinesin-like protein)
- zipt-2.4 (Zinc transporter ZIP3)
- zyg-11 (Early embryogenesis protein zyg-11)

Gene set: protein sumoylation (GO:0016925)
